# NPAS3 (neuronal PAS domain protein 3)

Organism: Homo sapiens
Source: ChEA3 tissue library, adipose
Content: genes co-expressed with the factor in samples of this tissue

Co-expressed genes (300):
AMER3, IL5RA, ANKS1B, CYP1A2, AC073055.2, CTSLP2, TRIM41, EPPK1, RUNX3, RP5-994D16.11, SYT14, ONECUT2, ADH6, PPARA, ASB15, OCLN, RP11-617J18.1, RP11-503N18.5, HEPACAM, CACNG2, SLC17A8, PLCE1, SKIDA1, RP11-480O10.2, LIPH,
MOGAT3, PRLHR, TOX4, CPEB1, CAMK2B, ZNF570, GCNT4, RP11-350G24.2, FAM110B, PCDHA5, CCNI2, PAX1, LRRC4C, TFAP2C, RP11-334E6.2, KPNB1, CEP41, GABBR2, RPS2P45, EYA1, ZNF100, RP11-93O17.2, OSBPL6, KIAA1210, CTD-2369P2.10,
RP11-229P13.2, CELF4, RP11-473P24.2, AC000367.1, PRRG3, SLC3A1, RND2, HINFP, RAD52, PCNX2, RALYL, HMGN1P14, EEF1A1P14, GINS4, RIPPLY3, DNMT3A, CDH7, TMPRSS3, SPATA17, SHOX, LLNLF-187D8.1, APOBEC3D, RP11-628J14.1, PITX1, AL513523.1,
AL513523.2, CNKSR2, MARVELD3, PAK3, LRRC69, KCNJ2, RPS3AP46, FAM234B, GJD2, ZNF527, KICS2, ZDHHC2, EGLN3, PCDHB9, MPZL3, GRM3, KXD1, UBTFL9, ZNF578, DLX6, AHDC1, GPR35, PDZD7, SRSF6, RP4-569D19.5,
RAD51C, ERCC4, NPFFR1, COMMD4, ZNF284, SLITRK5, PDGFA, ZNF66, NUDT6, SPATA4, KAT7, FANK1, WDR31, ARID3A, SLC35F1, CNR2, TBX5, PCDHB1, SRCIN1, COA6, ZNF70, PXMP4, TBR1, PRRT2, USP49,
MS4A10, RIC3, NINL, AFMID, MYO9A, RP11-43P5.1, ZNF836, HNF1B, ANK3, TIAL1, TNFRSF13C, ZNF268, AC091493.1, GPR85, ZNF414, SDC3, CPNE5, KAT8, HAUS5, SLC41A2, KBTBD7, CD47, GDPGP1, SENP2, SHISA2,
PIGX, RTEL1P1, SLC15A1, GPR22, SYT12, FAM110D, NMD3, CSMD1, FGF18, H4C15, TNFSF13B, MYOG, SLC14A1, AIPL1, PIAS2, CDC42SE1, CTD-2062F14.2, STRIP2, BMPR1B, BCDIN3D, ATP1B2, GNAZ, GAD2, U2AF1L4, SCYL3,
CHST5, SYT5, RPGRIP1, KCNMB4, CA13, TRIM72, PCSK6, PAX5, PARD6B, CELF5, ZBTB20, CENPQ, FAM76A, FBXL17, BTBD7P1, CNGB1, SUZ12P1, CCDC144CP, XKR6, GRIN2A, STX1B, RSRC1, ZNF678, ACSL6, ACVR2A,
MIR1915HG, PGBD4, NCALD, MED12L, NTNG1, NT5DC3, ZNF280B, GBP1P1, ZNG1E, DCLRE1C, ZNF688, ALG14, P2RX4, MEMO1, YWHAQP5, ELAVL3, MRPS23, KCNJ3, C16orf54, CFAP157, RAB12, B3GAT2, CREG2, ZNF286B, SLC38A11,
RP11-38O23.4, SHROOM1, BMPR1AP1, SLX4IP, ABHD18, INTS6, PPM1N, CYCSP35, TVP23A, TLR10, METTL9, PLEKHA3, WNT3, RBM41, ZNF652, HDAC9, MIXL1, ZNF333, IFT88, CD226, MMS22L, SLC30A7, AMMECR1, PTGIR, B3GNT7,
TEX21P, LANCL3, SIM2, TMEM144, GPATCH2, WDR36, SLC60A2P1, LDB3, MYO15A, STK31, LRRC37A, TRIM59, KSR2, EMX2, RBM23, MIMS1, TIMM50, DPF3, METTL2A, CES3, RAP2C, PIGR, CARMIL1, FGF8, CDKL1,
TRIM38, PPIL6, EFCAB11, MYO3B, TBC1D7, TTLL5, ZSWIM1, KCNMB1, RNASEH2B, KLLN, SAMD12, CEBPZOS, VRK3, WDR43, CACNA1A, AC073065.3, GAREM1, CYP4F3, BTBD9, CCR4, SLC26A4, RP11-113I24.1, RP11-217O12.1, REEP1, RFC3
